HCC364
Homo sapiens, Harmonizome dataset CCLE Cell Line Gene Expression Profiles

cell line derived from lung (Cancer Cell Line Encyclopedia)

Set type: cell line
Association: gene-cell line associations by differential expression of gene across cell lines
Measurement: gene expression by microarray

High expression (334):
DNLZ YWHAH MICAL3 TSPO SAC3D1 CEP55 WNT7B MICOS13 ATP10A GAS2L1 MYL6 MYH9 NEK2 CYP2A7 AP3D1 KIF7 TMUB1 APOL5 POLR3H CRCP BAHD1 POLR2L TOMM22 PPP2CB AMFR
IFRD2 MORC4 COMMD4 VPS37D MRPL55 MAP2K1 C1orf35 ACOX2 ZBTB47 NF2 TRIM61 BRK1 SCAND1 LY6G6F GADD45GIP1 TRAPPC5 LPCAT1 SCO2 CINP PRELID1 GALNT10 ZFR2 ACTL7B DNAJB1 GPX4
AP1S1 NKPD1 LRRC45 MXD3 GNA11 MIF MPRIP TAGLN2 SMG5 CEP250 IAH1 MORC2 PLEKHN1 RANBP1 LOC100506557 TUBA1B LMNB2 MAP4 LIMK1 COL13A1 UROC1 STX2 LOC100126784 F11 STK11
ASB10 SHB SLC6A18 GALNT9 MAP7D3 LRRC3 MELK CHADL PRADC1 NDUFAF3 HTR1A RTEL1-TNFRSF6B JADE1 CHRNG MEX3D ADM2 DDT CRYBA4 SAP30 ZC3H7B IDI2 BAZ1B LDHC ELOVL6 MED22
TNFRSF10A RRP7A PNPLA5 STOML1 MCRS1 TNFRSF1A TAF5L SEC14L2 CAPZA2 CXCR1 PIGY PRC1 NT5DC3 SKI TNRC6B ANKRD24 ABTB2 LOC100130111 GTSE1 GUCD1 SSNA1 BCAR1 SPECC1L MAFG-AS1 SRSF9
DSN1 TSC22D2 MYADM MUS81 LRRN2 CELSR1 CARTPT RNF126P1 CEP164 GCGR NCS1 LOC339807 NACC2 LINC00092 DNAJC5 RASSF1 TEX264 SH3RF3 STX10 CACNG1 ARHGAP10 GNB2 PIP4K2A PLCB3 HYI
SCGB2B2 PMM1 CYP2A6 LMO3 TMEM160 PFDN2 FCRLB KCTD6 BARHL1 TUSC2 YWHAB AGRP MESP2 ALX4 MAP4K4 GIT1 ATG16L1 LRP5L CSNK1G2 MED15 KCNK16 SLC39A10 NDUFB7 CIB1 MAP7D1
VWA7 TCF19 OXER1 PARP3 ARPC1A GDF2 DCBLD2 IGHV3-9 STAM SCLT1 ATAD3B GAS2L2 ASPDH SPACA4 WDR5 FAM174C B9D2 CRYGA ARF1 ZNF524 LOC100128653 PLIN3 VSTM2L CPNE6 PDX1
SFTPB RIN1 ANGPT4 RBM15B SUN2 ARHGAP35 FGF17 MYO19 LAMA3 KLF16 NOX5 SRRM3 NKX3-2 LOC100128374 HYAL3 FAM201A CDCA3 OR7C2 DIP2A CSH2 SNU13 CRYBB2 MTLN ROMO1 ADGRF5
GJC2 RNASEH2C RNF115 ACTR3 GALR3 CSF2 MRGBP LMNA HEYL PLB1 RBX1 RNF212 IGHV1-46 TRIM11 ORMDL2 CYP2W1 UBTD1 CENPM SKAP2 ANTXR2 C2CD4B CNN2 POM121L12 R3HCC1 DNAAF8
TMEM105 PITPNM3 PHLDB1 AP1B1 HMBS FZR1 AAMDC VAMP4 HSPA6 C19orf81 PLA2G2E AIRE CLCF1 KIAA1614 PON3 CHCHD1 TIPE1 RP9P CHAD FLJ40288 POLG PCDHA5 GIPR DKKL1 UQCC3
KCNG2 MRPL54 ALDH1A3 RAB22A CABP2 NOP10 USP12 SPRED1 NEIL2 SAPCD2 PFKFB3 POLR1G SRGAP2 RTEL1 BRD9 COL19A1 BAHCC1 CTDNEP1 NDUFAF8 ABL2 EIF3D HDGF CCNP IPPK GUK1
ADIG MAP3K10 ALYREF ACIN1 CYP26B1 MYO9A KCNF1 PRPF18 DEFB124 FAM50A TXN2 CTBP1 FERD3L TRAPPC12 MRPL40 SPSB2 POLE4 CASK KCNJ5 NCAPH2 C20orf141 CCDC27 LINGO3 VWA1 PPM1G
FBXW5 TMEM250 IL27 IKBKE NSUN6 MRPS14 PLP2 SIPA1L3 OTOF

Low expression (378):
UNKL, UBR2, LIPT1, LOC286370, CFAP57, MCM9, NSUN4, MMUT, SCN1A, LOC285423, IFNA5, ZBTB9, MAVS, CLEC5A, A2M, TASP1, SNCAIP, GTPBP2, LINC00550, RGS13, ATP6V0A2, PPP1R36, EDRF1, SPESP1, PTPRA,
TUBE1, TAF11, PAN3-AS1, CASP12, LOC100507065, DRC2, LINC00102, KCTD13, VPS52, OR5I1, FAT2, R3HCC1L, ATP1B4, SLC30A10, LINC01148, TMEM260, RPTN, FRG2C, LCMT1, SMPX, COG3, HELB, TAFA4, DCTN5, C17orf100,
OLFM3, SLC38A9, ST6GALNAC1, SBF2, SLC60A2, TFAP4, CLEC12B, GCM2, RAB3IL1, TRMT9B, ZBTB26, MPC1, RRN3, KRT6A, ACTMAP, GIMAP6, LOC100505718, ARG2, LAX1, FOXR2, ACVR1C, AHI1, PABIR3, HCG18, TXNDC11,
CTAGE1, CDH8, ERP44, TUFM, SPSB3, LOC400654, EPM2A, LOC729506, TRIM39, PAQR8, ATP13A4, PCDHB7, ST7L, DOK5, GYPB, TEX55, C10orf88, RFPL2, CCDC39, GKN2, HINT3, IGSF10, HPGDS, YIPF3, COX15,
CSNK2B, NME9, DNAI7, ESCO1, LOC283588, ZNF713, TRPC3, RNMT, PYHIN1, ENPP6, LY6G5B, SEC23B, BBS5, ZNF781, QRSL1, GASK1A, NPHS2, ARPP21, ALDH6A1, USPL1, TAAR1, GFM2, PLA2G10, APPL2, MAD1L1,
ABHD16A, CARD9, ZNF804B, PRKCSH, AHI1-DT, FBXO38, PIN4, PARN, BPIFB6, CYP3A5, TUBB4A, TRIM26, LATS1, SMIM13, SERPINB8, H2BC7, SAMD13, SOWAHA, ZNF691, FAM181A-AS1, CALCOCO1, POPDC1, CECR3, IKZF5, MRS2,
ATG13, UMODL1, KRTAP2-2, VIPAS39, CLEC1A, ZNF624, PTPN2, DDX42, ZNF213, ZNF18, NAA60, OGT, POF1B, LOC100130992, LOC100506999, SCRG1, GSTA3, LINC00518, SLC20A2, LOC100506730, VTA1, NOP14-AS1, FUT9, PPIL1, BAG6,
NEMP2, MYO16, NAA30, TNFRSF11B, RXRB, VWDE, F2RL2, ANKRD13C-DT, TAS2R7, ADPRM, PARS2, SACS-AS1, BTK, PPP1R11, TRIM13, SLC23A1, CCDC196, CDHR3, TMEM232, CYP27B1, CATSPERT, GPR18, ZNF174, XRN2, CCDC178,
LOC100131564, COG7, LOC401176, KRTAP4-1, WHR1, ZCCHC10, ZNF343, MCCC1, LRP2, APC, DMXL1, CYP2B6, SEPSECS, GC, RPGR, TRIM52, PPT1, APOBEC4, SPZ1, CMAHP, LRRC19, LINC00330, ZKSCAN3, KRTAP9-9, INTS6-AS1,
SALL1, ZNF33B, TRIM23, VTI1A, PRDM13, SLC12A2, HYAL6P, ERCC6L2, LOC100507140, PRP4K, IBSP, ASZ1, DYNC2LI1, KRT40, LOC440028, ZNF233, UFL1, ZNF385A, KLHL28, RD3, ZSCAN26, ZFYVE26, ABCB1, SLC17A2, MEIOC,
LIAT1, KLHDC3, DOP1A, MAP3K7, H2BC5, AK9, FLJ38717, RAB3C, PDXDC1, AACSP1, ZNF337, GMDS, NCOA2, PP12613, METTL21EP, NFYA, CR1, LOC286190, C6orf89, OR1D2, FLG2, MSRB1, EQTN, DMP1, RAB2B,
CENPV, NAALAD2, LOC100505784, ZNF397, FMO3, ZBTB6, FCRL4, NKAIN2, ZNF224, OR8B2, USP10, PKIG, RBBP6, LOC100505851, SNAP25, TRAPPC1, LINC00314, H2AC15, EGFEM1P, ACE2, NYNRIN, STAP1, COL6A5, ZNF2, PIH1D2,
BHMT, UTP14C, TMEM212, NUP160, FIZ1, N4BP2L2, AKR1A1, QTMAN, KLHL24, SENP6, CCDC152, DLX2, FAM162B, KCNH7, LMBRD1, OSTCP1, COL10A1, RNPS1, NEUROD1, MS4A3, ZFYVE9, TKTL2, PPIL6, MED23, FBXO9,
ASB12, ZNF133, CROCCP2, BTBD16, JMY, ZNF283, LOC100270804, FIG4, ABRAXAS2, KCTD20, COX8C, GPM6B, BRICD5, ERCC4, KCNRG, ZNF597, ABCB4, BASP1-AS1, HTR2C, CELSR3, CFAP58, LINC00320, DBT, SIRT5, KNOP1,
CFAP43, KRT24, LOC153684, ALK, ATPAF2, LOC100505920, HNRNPA0, LOC389906, YWHAE, N4BP2L2-IT2, SCN7A, ENTPD5, RFTN2, CRNKL1, LOC100289230, SCG3, LOC100506258, CNBD1, CNGA3, RLF, PZP, SRFBP1, ZRANB1, SMC1B, SLC7A14,
RICTOR, MNDA, LOC388692
